Organism: Homo sapiens
Source: ChEA3 tissue library, upper GI
Content: genes co-expressed with the factor in samples of this tissue

Co-expressed genes (300):
KIRREL2, ST13P10, RP1-96H9.5, CNN2P9, GGT8P, MAGEE2, RP11-674I16.2, GAPDHP72, IZUMO2, KRT8P15, NPFF, AADACL3, RP11-747H12.5, TLK2P1, RPL23P11, RP5-1118D24.2, RPL35P2, THAP5, AKR1E2, MADCAM1, HEMK2, H3P36, MDGA2, RPL32P33, RP11-722G7.1,
RPS17P2, ZFP37, RNF4, RP11-95P9.1, RPL34P23, RPSAP14, RXFP1, GPAT2, CLUHP3, RPL7P49, ZKSCAN8P1, CNTFR, RPL35AP19, RPS27P20, RP11-449H3.1, ZNF655, RP11-318C24.1, GSTA4, A1CF, CDH12P2, BLOC1S5, PHTF1, AC004453.8, RPL23AP96, RP11-92K2.2,
LIN54, CACNB1, SDR16C6P, NKX2-3, RPL36P16, TBCC, NLRP1, GASK1B, TBX21, RP11-467L13.5, AC023491.2, RUFY1, AC159540.14, RP11-353H3.1, AC087650.1, RPL23AP74, RP11-331F4.4, RPL5P24, RP1-278E11.3, SIRT2, ZNF554, RPL17P45, RP11-40C6.2, VN1R31P, C1QTNF8,
HOXA7, ANP32BP1, RP11-57C19.6, LRRC37A12P, AC017078.1, RPL7P17, SLCO1B7, AC079834.1, NACA2, PXMP4, PRKAR1B, AC097713.5, VPS37D, KCNH2, RPL5P29, CTB-2L9.1, AC007325.1, HELQ, SYT6, PARP8, RPS23, AC068522.4, RP11-50D9.1, CYP51A1P2, DDX10,
SREK1IP1, HERC5, RPL23P10, PEX5L, HIC1, RP11-357G3.2, AIRE, GRIN3B, CNPPD1, TMEM101, CDH15, RPL23AP65, RP5-859M6.1, CLBA1, RP11-25H11.1, XXYLT1, RPL7P6, ZNF689, RP11-692N5.2, GOLGA6L4, CALHM3, RP11-159H22.1, PADI4, POU2AF2, CSNK1G3,
NDUFV1, GABBR1, FCF1P7, MTMR14, RPL7P32, SMAD7, EEF1B2P6, DHX57, H1-10, RPL27, RPL7P7, P2RY11, ABCD4, GTF2H2B, NACA4P, LAYN, AZI2, FAM163A, SNAPC3, CLRN1, ZNF254, GDF5-AS1, C1orf56, SPAG7, VMA22,
RPL24P4, TAS2R4, SUCO, NECAP2, TMEM200C, NLRP3, TM6SF2, MRGPRX3, SERPING1, ZNF827, ZNF829, TSSC4, RPL21P39, PFDN2, DALRD3, BCAS3, P3H3, LRRC28, LY6G5B, GRSF1, HDX, SHOC1, VPS26A, C11orf96, SRRM4,
CLUL1, AC007283.4, POM121L7P, CHIC2, DOCK8-AS1, DDX19B, GRM6, RPS27AP2, RP11-492M23.2, RPL30, TRMT11, RP11-763B22.11, LOXL2, CASTOR1, FRG1, CT55, KCNMB4, SLC5A10, RP11-20O24.4, LBHD1, IGSF1, FLYWCH2, SPMIP11, PCDHGA1, DHFR2,
RPS3AP25, HNRNPKP4, BRAFP1, TMEM132E, GABARAP, SLC39A10, NME1, LDLRAD3, RP11-16F15.2, ALKBH2, RP11-438J1.1, ISM1, HYPK, GPX7, PNRC1, TDP2, SCNM1, PCYT1B, RPL9P8, TMEM68, FBXO16, DOC2A, OCIAD1, CCDC88A, NME6,
OLFML1, RP11-592N21.1, RPL13P2, DNAAF8, DLG2, RPL18, RFTN1P1, TBKBP1, RARA, THSD7A, HCN1, WBP2, PRR3, GALNS, DEDD, CXCR5, RP11-542C16.2, MICA, TPRX1, AL513523.1, AL513523.2, RP11-248J23.5, RPL21P111, ATP2B2, AMZ2,
PAIP1, ATP5PO, ETFA, RP11-452N17.1, AZIN2, EMP3, SLC34A2, FUT2BP, PTBP2, RPS3AP5, IGSF6, DLX6, FAM76B, SIX2, MDM4, RP11-157L3.11, P2RX3, RPL4P4, XKR4, NOA1, ZFP42, NIT1, AC009022.1, MYLIP, RPL10AP5,
RPL7P3, RPL36, SUCLG2P4, CEP68, ZFHX4, SNRPB2, GPR62, IL3RA, RPL9P32, RP11-373E16.1, MCTS1, IMPACT, TRIM54, WDR73, PSPN, RP11-324J13.1, AC009060.2, CREB3, ZNF43, ZDHHC9, MOB2, RP11-468H14.1, ZNF117, IQSEC2, KLHL15

Transcription factor: ZNF461 (zinc finger protein 461)
